Gene list: Gastric Mucosa-Associated Lymphoid Tissue Lymphoma
Species: Homo sapiens
Database: Enrichr library DisGeNET
Set type: genes associated with a disease
Resource: https://www.disgenet.org

Genes (32):
CXCR4 FAS TP53 CDR3 KRT20 GSTP1 MIR203A HLA-DQA1 S100A8 IL2RA TLR4 ACKR3 TNF BIRC3 ISG20 IGH HPGDS BCL2 IL22 MIR142 MIR155 CXCR3 CD28 MS4A1 ICOS
MIR34A MIR223 CYBB FOXP1 BCL10 CTLA4 MALT1
